epidermal growth factor receptor activity
Caenorhabditis elegans, Gene Ontology annotations

Combining with an epidermal growth factor receptor ligand and transmitting the signal across the plasma membrane to initiate a change in cell activity.

Identifier: GO:0005006
Synonyms: EGF receptor activity; EGFR; epidermal growth factor-activated receptor activity; TGF-alpha receptor activity; transforming growth factor-alpha receptor activity
Parent terms: is a transmembrane receptor protein tyrosine kinase activity
Aspect: molecular function
Evidence codes: IDA direct assay

Genes annotated directly (1):
- let-23 (Receptor tyrosine-protein kinase let-23;receptor protein-tyrosine kinase): enables, IDA (has input lin-3) PMID:26060020; IDA (has input lin-3) PMID:29358026
